Gene class: Elevated expression in salivary gland (tissue (protein)) (part 2 of 2)
Species: Homo sapiens
Database: Human Protein Atlas

Genes, continued:
- LRRC59: (group enriched, 65008463.9 Intensity)
- MIEF1: (tissue enriched, 9737449.0 Intensity)
- ARID2: (group enriched, 911727.6 Intensity)
- SLC26A2 (solute carrier family 26 member 2): (tissue enriched, 34498.1 Intensity)
- TMEM128: (tissue enhanced, 262028.8 Intensity)
- PNPLA7: (group enriched, 195266.7 Intensity)
- ATP6V1B1: (group enriched, 4795543.7 Intensity)
- ZNF629: (group enriched, 2985.8 Intensity)
- SPATA21: (tissue enriched, 3694.0 Intensity)
- LRATD2: (group enriched, 4261254.8 Intensity)
- CHKA: (group enriched, 4040374.3 Intensity)
- SYVN1: (tissue enhanced, 1260999.8 Intensity)
- RARRES1: (tissue enriched, 139173.6 Intensity)
- AGR2: (group enriched, 423984305.9 Intensity)
- CARNS1: (group enriched, 3380081.9 Intensity)
- SYS1: (tissue enriched, 113335.4 Intensity)
- KAZN: (group enriched, 522049.4 Intensity)
- ADCY6: (group enriched, 42438.5 Intensity)
- KCNJ16: (group enriched, 126066.7 Intensity)
- HEATR5A: (group enriched, 1118921.2 Intensity)
- SLC35A1: (group enriched, 1120362.0 Intensity)
- ANKK1: (group enriched, 9568735.1 Intensity)
- FAHD2B: (group enriched, 7118.1 Intensity)
- CTPS1: (tissue enhanced, 25994897.4 Intensity)
- ARFRP1: (group enriched, 53821.3 Intensity)
- CYP2R1: (tissue enriched, 331368.6 Intensity)
- EMC9 (ER membrane protein complex subunit 9): (tissue enriched, 137780.9 Intensity)
- SPATA22: (tissue enriched, 181333.7 Intensity)
- GCNT3: (tissue enriched, 10812588.0 Intensity)
- SSR3 (signal sequence receptor subunit 3): (group enriched, 5036920.2 Intensity)
- TMED3: (group enriched, 26168548.3 Intensity)
- B4GALT1: (tissue enhanced, 6736828.6 Intensity)
- TBC1D16: (tissue enriched, 23078.8 Intensity)
- FNBP1L: (tissue enhanced, 247281970.0 Intensity)
- CCDC110: (group enriched, 223105.3 Intensity)
- SNTB1: (tissue enhanced, 94263773.0 Intensity)
- SGMS1 (sphingomyelin synthase 1): (tissue enriched, 67367.3 Intensity)
- PLCH1: (group enriched, 657162.4 Intensity)
- SLC25A29: (tissue enriched, 246817.8 Intensity)
- PLEKHS1: (group enriched, 4451.6 Intensity)
- DDX50: (group enriched, 4670200.0 Intensity)
- MROH6: (tissue enriched, 166740.8 Intensity)
- CEP170B: (group enriched, 13086031.7 Intensity)
- SH3YL1: (tissue enriched, 1574.6 Intensity)
- SACK1E: (group enriched, 34595.6 Intensity)
- EFS (embryonal Fyn-associated substrate): (group enriched, 1111329.5 Intensity)
- NSUN6: (tissue enhanced, 514234.3 Intensity)
- MYO19: (tissue enhanced, 22036.4 Intensity)
- RPP25L: (group enriched, 135827.8 Intensity)
- STOML1 (stomatin like 1): (group enriched, 20141.2 Intensity)
- SPINT2: (tissue enhanced, 2696295.8 Intensity)
- IRF2BPL: (tissue enhanced, 2560367.4 Intensity)
- TOP3B: (group enriched, 296336.6 Intensity)
- DPH1: (tissue enhanced, 308195.2 Intensity)
- NIBAN1: (tissue enhanced, 382137488.9 Intensity)
- PDGFC: (group enriched, 145493.8 Intensity)
- ST6GALNAC1: (group enriched, 3242349.5 Intensity)
- TBL2: (group enriched, 17861022.7 Intensity)
- SYTL3: (tissue enriched, 17385.3 Intensity)
- MANSC1: (tissue enriched, 5624174.3 Intensity)
- STN1 (STN1 subunit of CST complex): (group enriched, 195676.5 Intensity)
- FKBP11: (group enriched, 48091813.9 Intensity)
- SMIM14: (tissue enriched, 174889.5 Intensity)
- SLC35B1: (group enriched, 8508.6 Intensity)
- TCN1: (tissue enhanced, 35703942.1 Intensity)
- C1GALT1 (core 1 synthase, glycoprotein-N-acetylgalactosamine 3-beta-galactosyltransferase 1): (group enriched, 5311607.5 Intensity)
- KLK11: (tissue enhanced, 8122938.8 Intensity)
- SLC43A3: (tissue enhanced, 571275.0 Intensity)
- RXYLT1: (tissue enriched, 8322.9 Intensity)
- FOLH1: (group enriched, 18920755.3 Intensity)
- SAA2: (tissue enriched, 8098771.7 Intensity)
- PRR4: (tissue enhanced, 458365339.3 Intensity)
- ZG16B: (group enriched, 750808143.8 Intensity)
- ALKBH6: (tissue enriched, 117321.2 Intensity)
- SEC63: (tissue enhanced, 104482620.6 Intensity)
- PTH2R: (tissue enriched, 147834.8 Intensity)
- MFSD11: (tissue enriched, 6268.1 Intensity)
- ALKBH7: (group enriched, 923889.6 Intensity)
- BMP15: (tissue enriched, 126014.5 Intensity)
- MED28: (group enriched, 3413839.8 Intensity)
- ELMO3: (tissue enhanced, 2683836.2 Intensity)
- TIGD2: (group enriched, 679785.5 Intensity)
- HERPUD1: (group enriched, 259015.6 Intensity)
- POLI: (group enriched, 123904.8 Intensity)
- STK39: (tissue enhanced, 6254196.9 Intensity)
- GALNT16: (group enriched, 46093.0 Intensity)
- FA2H: (group enriched, 2179623.9 Intensity)
- KRT72: (tissue enhanced, 7340570.8 Intensity)
- FATE1: (group enriched, 456615.8 Intensity)
- ARL5B: (tissue enriched, 513093.5 Intensity)
- RAB27B: (tissue enhanced, 18699932.3 Intensity)
- SLC38A2: (group enriched, 4347.6 Intensity)
- BOC: (group enriched, 4043.6 Intensity)
- FUT4: (group enriched, 207752.3 Intensity)
- SLC9A1: (group enriched, 11471691.4 Intensity)
- UHRF2: (group enriched, 582412.1 Intensity)
- REDIC1: (tissue enriched, 2424981.9 Intensity)
- SETD6: (tissue enriched, 61837.0 Intensity)
- CFAP47: (tissue enhanced, 1004439.8 Intensity)
- ACACB: (group enriched, 39831673.0 Intensity)
- SLC35A3: (group enriched, 6687.6 Intensity)
- PAX1: (tissue enriched, 2011771.2 Intensity)
- FUT2: (group enriched, 3116016.6 Intensity)
- WASF3: (group enriched, 3254466.5 Intensity)
- SLC52A2: (group enriched, 197268.6 Intensity)
- SAXO1: (tissue enriched, 36489.8 Intensity)
- MATCAP1: (group enriched, 315758.3 Intensity)
- MEIS2: (tissue enriched, 15880.6 Intensity)
- KLK12: (group enriched, 295172.6 Intensity)
- TTC3 (tetratricopeptide repeat domain 3): (tissue enriched, 138702.8 Intensity)
- MVB12A: (group enriched, 22560.3 Intensity)
- TMEM147: (tissue enriched, 168764.7 Intensity)
- TGFB3: (group enriched, 236059.3 Intensity)
- GOSR1: (tissue enhanced, 9137019.0 Intensity)
- ODAM: (tissue enriched, 543571.2 Intensity)
- RAPGEF6: (group enriched, 8848556.5 Intensity)
- MEF2D: (tissue enriched, 8731481.6 Intensity)
- NANS (N-acetylneuraminate synthase): (tissue enhanced, 169348458.9 Intensity)
- PRR27: (tissue enriched, 192338578.5 Intensity)
- NAA40: (group enriched, 186598.6 Intensity)
- MMACHC: (group enriched, 38813.2 Intensity)
- ITPKC: (group enriched, 45904.3 Intensity)
- PAEP: (group enriched, 145280.6 Intensity)
- ADGRG6: (group enriched, 1122751.8 Intensity)
- PLPP5: (tissue enriched, 1278359.6 Intensity)
- RFC5: (tissue enhanced, 3776007.6 Intensity)
- DOP1B: (tissue enhanced, 10350199.6 Intensity)
- C1QTNF1: (group enriched, 110948.8 Intensity)
- ALG14: (group enriched, 50810.4 Intensity)
- POC1B: (group enriched, 38052184.0 Intensity)
- SRPRB: (group enriched, 45982303.4 Intensity)
- SOX10: (tissue enriched, 343661.9 Intensity)
- KLK13: (group enriched, 1544086.1 Intensity)
- UBQLN3: (tissue enriched, 22377.5 Intensity)
- LRATD1: (group enriched, 2416.4 Intensity)
- EHMT1: (group enriched, 451757.1 Intensity)
- NLRP2: (tissue enriched, 615840.9 Intensity)
- CASD1 (CAS1 domain sialic acid O acetyltransferase 1): (tissue enriched, 7984545.4 Intensity)
- CREB3L1 (cAMP responsive element binding protein 3 like 1): (tissue enriched, 21277.3 Intensity)
- TPK1: (tissue enriched, 763688.7 Intensity)
- SPCS2: (group enriched, 38496671.2 Intensity)
- PRR35: (group enriched, 1589961.5 Intensity)
- SCNN1A: (tissue enriched, 2309.5 Intensity)
- SARAF: (group enriched, 4909781.7 Intensity)
- GFRA3: (tissue enriched, 212666.9 Intensity)
- ATP6V0A4: (tissue enriched, 5938070.7 Intensity)
- SMOC1: (group enriched, 2693439.2 Intensity)
- PRG4: (group enriched, 1716991.1 Intensity)
- ANKH: (group enriched, 265452.8 Intensity)
- ZC2HC1C: (tissue enriched, 364709.6 Intensity)
- SEMA3E: (tissue enriched, 33042.4 Intensity)
- SELENOS: (group enriched, 810028.9 Intensity)
- ELAPOR1: (group enriched, 26598431.7 Intensity)
- MRPL51: (group enriched, 309652.3 Intensity)
- RNF220: (group enriched, 271358.9 Intensity)
- LRRC1: (tissue enhanced, 1126547.9 Intensity)
- ESRP2: (group enriched, 1239678.1 Intensity)
- GGT6: (group enriched, 16387.4 Intensity)
- WWP2: (tissue enriched, 3469593.3 Intensity)
- PYROXD2: (tissue enhanced, 4560398.4 Intensity)
- ZNF444: (tissue enriched, 6185185.2 Intensity)
- TMEM186 (transmembrane protein 186): (group enriched, 167380.5 Intensity)
- DNAJC15: (tissue enriched, 133413.4 Intensity)
- LITAF: (tissue enhanced, 1017811.4 Intensity)
- NXPE2: (tissue enriched, 537233.0 Intensity)
- TP63: (tissue enriched, 57620.3 Intensity)
- GALNT5: (tissue enhanced, 6240182.0 Intensity)
- GPR78: (tissue enriched, 19112.6 Intensity)
- ARG2: (group enriched, 1782946.8 Intensity)
- PNMA8B: (group enriched, 10379362.7 Intensity)
- RFC2: (group enriched, 1606895.8 Intensity)
- CGREF1: (group enriched, 20333095.1 Intensity)
- B3GNT6: (group enriched, 308099.4 Intensity)
- ALG3: (group enriched, 24486.5 Intensity)
- NUCB2: (tissue enhanced, 717760812.8 Intensity)
- SAG: (tissue enhanced, 1803848.9 Intensity)
- RHCG: (tissue enriched, 36728.1 Intensity)
- PHF23: (group enriched, 1085087.4 Intensity)
- INTS2: (tissue enriched, 4020808.1 Intensity)
- DNAJB9: (group enriched, 286458.4 Intensity)
- DERPC: (tissue enriched, 51645914.7 Intensity)
- GALNT12: (group enriched, 9572863.9 Intensity)
- ATP9B: (tissue enriched, 499483.9 Intensity)
- TRIM49D1: (tissue enriched, 76705.6 Intensity)
- CHD3 (chromodomain helicase DNA binding protein 3): (tissue enriched, 1847884.8 Intensity)
- CENPC: (tissue enriched, 4794876.6 Intensity)
- ZBTB14: (tissue enriched, 78162.7 Intensity)
- HM13: (tissue enriched, 46289067.2 Intensity)
- UQCC3 (ubiquinol-cytochrome c reductase complex assembly factor 3): (tissue enhanced, 238593.9 Intensity)
- MANEA: (tissue enriched, 16625120.1 Intensity)
- MEPCE: (tissue enhanced, 1018570.1 Intensity)
- LRRC14: (group enriched, 645711.9 Intensity)
- RBM27 (RNA binding motif protein 27): (group enriched, 966926.1 Intensity)
- SAMD4B: (group enriched, 536510.4 Intensity)
- CSF1: (group enriched, 97422.2 Intensity)
- GLB1L2: (group enriched, 253934.6 Intensity)
- CRACR2B: (group enriched, 430890.9 Intensity)
- TRPV4: (tissue enriched, 1213733.1 Intensity)
- BICD2: (tissue enhanced, 11063973.4 Intensity)
- DNAJC1: (group enriched, 17749083.2 Intensity)
- FDCSP: (tissue enriched, 4350216.1 Intensity)
- PLTP: (tissue enhanced, 10346653.0 Intensity)
- SC5D: (tissue enriched, 299051.7 Intensity)
- CCDC149: (tissue enhanced, 685078.3 Intensity)
- APOL5: (tissue enriched, 242830.5 Intensity)
- KIFC3: (tissue enriched, 1393.1 Intensity)
- ADAM7: (group enriched, 568454.9 Intensity)
- DENND2B: (tissue enhanced, 15891185.2 Intensity)
- SEL1L3: (group enriched, 1842821.7 Intensity)
- MARCHF3: (tissue enriched, 8385.3 Intensity)
- TMCO1: (tissue enhanced, 1537201.3 Intensity)
- OSTC: (tissue enhanced, 43120797.5 Intensity)
- HTRA4: (group enriched, 980055.7 Intensity)
- HID1: (tissue enhanced, 23331042.9 Intensity)
- UTP6: (group enriched, 198623.5 Intensity)
- ST3GAL6: (group enriched, 703447.2 Intensity)
- DAD1: (tissue enhanced, 7240563.4 Intensity)
- DHRS2: (tissue enhanced, 12522498.9 Intensity)
- GPR108: (group enriched, 197324.6 Intensity)
- RNF149: (group enriched, 298223.8 Intensity)
- TLCD4: (group enriched, 108000.6 Intensity)
- SIDT1: (group enriched, 133755.7 Intensity)
- ALG8: (group enriched, 180443.8 Intensity)
- PRDM10: (group enriched, 289483.3 Intensity)
- GNA12: (group enriched, 474710.4 Intensity)
- MIA3: (tissue enhanced, 53098816.2 Intensity)
- RPL18A (ribosomal protein L18a): (group enriched, 23312778.1 Intensity)
- TMEM258: (group enriched, 91811.5 Intensity)
- TRIM4: (group enriched, 35692073.7 Intensity)
- LPO: (tissue enriched, 365632952.9 Intensity)
- MAGED1: (group enriched, 27909.1 Intensity)
- C5orf46: (tissue enriched, 2200613.8 Intensity)
- MGAT4A (alpha-1,3-mannosyl-glycoprotein 4-beta-N-acetylglucosaminyltransferase A): (group enriched, 370888.6 Intensity)
- PHLDA1: (tissue enriched, 410745.6 Intensity)
- TENT5A: (tissue enriched, 1351200.1 Intensity)
- GRID2: (group enriched, 84692.7 Intensity)
- ITGB4: (tissue enhanced, 125270402.0 Intensity)
- PAM: (tissue enhanced, 27063193.6 Intensity)
- ARHGAP42: (tissue enhanced, 23711.9 Intensity)
- GALNT1: (tissue enhanced, 32818774.6 Intensity)
- SETD4: (tissue enriched, 29234.1 Intensity)
- MED1: (group enriched, 369212.4 Intensity)
- ZAN: (tissue enriched, 1216309.1 Intensity)
- IGHA2: (tissue enhanced, 63136387.4 Intensity)
- AP1AR: (tissue enriched, 777079.1 Intensity)
- HDAC8: (group enriched, 11087.0 Intensity)
- SLC61A1: (group enriched, 119346.2 Intensity)
- ATP1B1 (ATPase Na+/K+ transporting subunit beta 1): (group enriched, 162592582.5 Intensity)
- SEC16B: (group enriched, 1942225.9 Intensity)
- HSFX1: (tissue enriched, 349353.1 Intensity)
- PLA2G4E: (group enriched, 3651.2 Intensity)
- SLC35A2: (tissue enriched, 3406921.5 Intensity)
- EPB41L4B: (group enriched, 880284.2 Intensity)
- PRKAG2: (tissue enriched, 5388976.5 Intensity)
- AACS: (group enriched, 19268554.0 Intensity)
- ATP2C2: (tissue enriched, 90470.9 Intensity)
- EIF4EBP1: (tissue enhanced, 16902571.6 Intensity)
- BACE2: (group enriched, 261524.3 Intensity)
- FURIN: (tissue enriched, 21862348.2 Intensity)
- GSTM4: (group enriched, 500710.6 Intensity)
- RHBDD1 (rhomboid domain containing 1): (tissue enhanced, 1577532.5 Intensity)
- FAT2: (group enriched, 304514.9 Intensity)
- SLC26A9: (tissue enriched, 11200.1 Intensity)
- PPIP5K1: (tissue enhanced, 1088841.3 Intensity)
- TRIM16: (group enriched, 111823.9 Intensity)
- GPX2: (group enriched, 7683436.4 Intensity)
- TMEM38B: (tissue enhanced, 3043972.2 Intensity)
- UGCG: (tissue enhanced, 339369.1 Intensity)
- PKNOX1 (PBX/knotted 1 homeobox 1): (group enriched, 82149.3 Intensity)
- JMJD8: (group enriched, 259381.6 Intensity)
- ENPP3: (group enriched, 9650784.7 Intensity)
- STATH: (tissue enriched, 1458542.9 Intensity)
- CA6: (tissue enriched, 290399687.3 Intensity)
- TPD52: (tissue enhanced, 125398470.0 Intensity)
- CRACR2A: (tissue enhanced, 512475.2 Intensity)
- ITFG2: (group enriched, 225868.9 Intensity)
- KLK1: (group enriched, 31862933.2 Intensity)
- NOC4L: (group enriched, 326573.5 Intensity)
- ST6GALNAC6: (tissue enriched, 230711.7 Intensity)
- HAUS4: (group enriched, 140356.1 Intensity)
- GPX8: (group enriched, 406195.6 Intensity)
- ENTPD6 (ectonucleoside triphosphate diphosphohydrolase 6): (group enriched, 299079.4 Intensity)
- TMEM86A: (group enriched, 7164.7 Intensity)
- CASP4: (group enriched, 937736.7 Intensity)
- MED20: (group enriched, 182926.7 Intensity)
- GPS2: (group enriched, 1374558.6 Intensity)
- CCDC186: (group enriched, 2098858.6 Intensity)
- ETV6: (group enriched, 1294419.5 Intensity)
- ERAL1: (group enriched, 288374.0 Intensity)
- SLC35B3: (group enriched, 16352.2 Intensity)
- SLC9D1: (group enriched, 3398045.5 Intensity)
- CAMKMT: (group enriched, 3929.9 Intensity)
- BCL7C (BAF chromatin remodeling complex subunit BCL7C): (group enriched, 9224537.7 Intensity)
- GALNT13: (tissue enriched, 416928.1 Intensity)
- CHPT1: (group enriched, 426401.6 Intensity)
- C22orf23: (tissue enriched, 32266.1 Intensity)
- HSFX2: (tissue enriched, 349353.1 Intensity)
- SAA1: (tissue enhanced, 3724618.3 Intensity)
- RBSN: (group enriched, 4045531.2 Intensity)
- SLC37A2: (group enriched, 1294101.4 Intensity)
- SEC61B: (tissue enhanced, 18834816.8 Intensity)
- DDR1: (group enriched, 5250407.5 Intensity)
- CREB3L2: (tissue enriched, 301503.5 Intensity)
- PLCB4 (phospholipase C beta 4): (tissue enriched, 45926134.7 Intensity)
- SEMA3G (semaphorin 3G): (tissue enriched, 6181.4 Intensity)
- FAM241A: (group enriched, 1211355.8 Intensity)
- URI1: (group enriched, 2097983.9 Intensity)
- NTHL1: (group enriched, 186515.7 Intensity)
- BSPRY: (tissue enriched, 13243099.9 Intensity)
- BCAR3 (BCAR3 adaptor protein, NSP family member): (group enriched, 545565.7 Intensity)
- LUZP4: (tissue enriched, 2656337.2 Intensity)
- PIGN: (group enriched, 2423754.3 Intensity)
- MUC5B: (tissue enriched, 1198316946.5 Intensity)
- SLC31A1: (group enriched, 542605.1 Intensity)
- YTHDF1: (tissue enhanced, 5679390.5 Intensity)
- IKBIP: (tissue enhanced, 893099.5 Intensity)
- PLLP: (group enriched, 1462802.6 Intensity)
- MYRIP (myosin VIIA and Rab interacting protein): (tissue enriched, 2604886.6 Intensity)
- RAD21L1: (tissue enriched, 3000.8 Intensity)
